Disease: Usher syndrome type 3
Species: Homo sapiens
Database: Alliance of Genome Resources disease annotations
Description: An Usher syndrome characterized by progressive hearing loss typically beginning in late childhood, variable vestibular dysfunction and onset of retinitis pigmentosa by the second decade of life.
Identifier: DOID:0110828
Synonyms: USH3; Usher Syndrome, Type III
Parent terms: is a Usher syndrome
Child terms with annotated genes: Usher syndrome type 3A (1); Usher syndrome type 3B (2)
Evidence codes: IEA electronic annotation

Associated genes (1):
- CLRN1 (clarin 1): implicated via orthology, IEA based on Clrn1 (Mmu)

Further genes annotated to more specific terms (2):
HARS2 HARS1
